# RUSC1

Organism: Homo sapiens
Source: miEAA, miRTarBase mature

microRNAs (3):
hsa-miR-193b-3p hsa-miR-425-5p hsa-miR-7-5p
